stromal dystrophy
Homo sapiens, DISEASES (Jensen lab), knowledge channel; confidence from 1 to 5

A corneal dystrophy that affects the corneal stroma.

Identifier: DOID:0060442
Parent terms: is a corneal dystrophy
Child terms with annotated genes: congenital stromal corneal dystrophy (1)

Genes annotated directly (1):
- DCN (decorin): confidence 5, MedlinePlus
